Compounds and their targets, Probes & Drugs
Organism: Homo sapiens

PD226953: TP53 (biochemical pActivity 4.6); MAPT (biochemical pActivity 5.85)
PD233947: TP53 (biochemical pActivity 4.6); RXFP1 (biochemical pActivity 4.65); MAPT (biochemical pActivity 4.8)
PD231063: TP53 (biochemical pActivity 4.6); TGR (biochemical pActivity 5.6); POLB (biochemical pActivity 4.5)
PD231679: TP53 (biochemical pActivity 4.6); THRB (biochemical pActivity 4.65); LMNA (biochemical pActivity 5.4)
PD228402: TP53 (biochemical pActivity 4.62)
PD225870: TP53 (biochemical pActivity 4.62); GAA (biochemical pActivity 4.85); MAPT (biochemical pActivity 4.4)
PD231114: TP53 (biochemical pActivity 4.62); MAPT (biochemical pActivity 4.55); POLB (biochemical pActivity 5.0)
PD229609: TP53 (biochemical pActivity 4.62); MAPT (biochemical pActivity 4.68); TGR (biochemical pActivity 5.75)
PD229882: TP53 (biochemical pActivity 4.62); SMN1 (biochemical pActivity 5.55)
PD227165: TP53 (biochemical pActivity 4.65)
PD227715: TP53 (biochemical pActivity 4.65)
PD231328: TP53 (biochemical pActivity 4.65); FTL (biochemical pActivity 4.5); MAPT (biochemical pActivity 4.75)
PD230799: TP53 (biochemical pActivity 4.65); MAPT (biochemical pActivity 4.8)
PD228768: TP53 (biochemical pActivity 4.65); MAPT (biochemical pActivity 5.0)
PD226255: TP53 (biochemical pActivity 4.65); MAPT (biochemical pActivity 6.15); SMN1 (biochemical pActivity 6.1)
MMV000444: TP53 (biochemical pActivity 4.68)
PD226981: TP53 (biochemical pActivity 4.7)
PD228150: TP53 (biochemical pActivity 4.7)
PD228792: TP53 (biochemical pActivity 4.7)
PD231799: TP53 (biochemical pActivity 4.7)
PD231840: TP53 (biochemical pActivity 4.7)
PD232333: TP53 (biochemical pActivity 4.7)
PD231432: TP53 (biochemical pActivity 4.7); GAA (biochemical pActivity 5.05); MAPT (biochemical pActivity 5.0)
PD229291: TP53 (biochemical pActivity 4.7); LMNA (biochemical pActivity 4.95); MAPT (biochemical pActivity 5.15)
PD228205: TP53 (biochemical pActivity 4.7); MAPT (biochemical pActivity 4.85)
PD227671: TP53 (biochemical pActivity 4.7); MAPT (biochemical pActivity 5.05); LMNA (biochemical pActivity 5.05)
PD225649: TP53 (biochemical pActivity 4.7); MAPT (biochemical pActivity 5.18)
PD231240: TP53 (biochemical pActivity 4.7); MAPT (biochemical pActivity 6.15); AMPC (biochemical pActivity 5.35)
NCGC00138783 (TFA): TP53 (biochemical pActivity 4.7); POLB (biochemical pActivity 4.55)
PD232554: TP53 (biochemical pActivity 4.7); SMN1 (biochemical pActivity 4.8)
PD232471: TP53 (biochemical pActivity 4.72); FTL (biochemical pActivity 4.85); MAPT (biochemical pActivity 4.6)
PD230305: TP53 (biochemical pActivity 4.72); GAA (biochemical pActivity 5.1); SMN1 (biochemical pActivity 6.05)
PD232033: TP53 (biochemical pActivity 4.72); MAPT (biochemical pActivity 4.4); FTL (biochemical pActivity 4.7)
PD232987: TP53 (biochemical pActivity 4.72); MAPT (biochemical pActivity 5.1)
PD232907: TP53 (biochemical pActivity 4.75)
PD230953: TP53 (biochemical pActivity 4.75); FTL (biochemical pActivity 5.0); MAPT (biochemical pActivity 5.48)
PD228259: TP53 (biochemical pActivity 4.75); MAPT (biochemical pActivity 4.97)
PD228480: TP53 (biochemical pActivity 4.75); MAPT (biochemical pActivity 5.28); FTL (biochemical pActivity 4.55)
PD233443: TP53 (biochemical pActivity 4.75); MAPT (biochemical pActivity 5.4); TGR (biochemical pActivity 5.55)
PD232438: TP53 (biochemical pActivity 4.78)
